GO term: homoisocitrate dehydrogenase activity
Species: Aspergillus nidulans FGSC A4
Database: Gene Ontology annotations
Description: Catalysis of the reaction: NAD+ + 3-carboxy-2-hydroxyadipate = NADH + H+ + CO2 + 2-keto-adipate.
Identifier: GO:0047046
Synonyms: 3-carboxy-2-hydroxyadipate dehydrogenase activity
Parent terms: is a oxidoreductase activity, acting on the CH-OH group of donors, NAD or NADP as acceptor
Aspect: molecular function
Evidence codes: IBA biological aspect of ancestor; IEA electronic annotation

Genes annotated directly (1):
- lysB (homoisocitrate dehydrogenase): enables, IBA; IEA
